Organism: Homo sapiens
Source: Harmonizome dataset GeneRIF Biological Term Annotations
Set type: biological term
Association: gene-biological term associations from literature-supported statements describing functions of genes
Measurement: association by literature curation

Genes (58):
- ALDH3A2 (aldehyde dehydrogenase 3 family member A2)
- APP (amyloid beta precursor protein)
- AQP4 (aquaporin 4)
- ATP1A2 (ATPase Na+/K+ transporting subunit alpha 2)
- ATP7A (ATPase copper transporting alpha)
- ATP7B (ATPase copper transporting beta)
- B4GALT1 (beta-1,4-galactosyltransferase 1)
- BDNF (brain derived neurotrophic factor)
- CACNA1A (calcium voltage-gated channel subunit alpha1 A)
- CRP (C-reactive protein)
- CXCL8 (C-X-C motif chemokine ligand 8)
- DCX (doublecortin)
- DDHD2 (DDHD domain containing 2)
- DHFR (dihydrofolate reductase)
- ECM1 (extracellular matrix protein 1)
- ENO2 (enolase 2)
- EPO (erythropoietin)
- FAS (Fas cell surface death receptor)
- FASLG (Fas ligand)
- GCDH (glutaryl-CoA dehydrogenase)
- GCH1 (GTP cyclohydrolase 1)
- GOLM1 (golgi membrane protein 1)
- HNF1A (HNF1 homeobox A)
- HPRT1 (hypoxanthine phosphoribosyltransferase 1)
- HSPB8 (heat shock protein family B (small) member 8)
- HTT (huntingtin)
- HYCC1 (hyccin PI4KA lipid kinase complex subunit 1)
- IL10 (interleukin 10)
- IL6 (interleukin 6)
- KCNA1 (potassium voltage-gated channel subfamily A member 1)
- KCNA2 (potassium voltage-gated channel subfamily A member 2)
- KCNA6 (potassium voltage-gated channel subfamily A member 6)
- LMX1B (LIM homeobox transcription factor 1 beta)
- LYST (lysosomal trafficking regulator)
- MAPT (microtubule associated protein tau)
- MBL2 (mannose binding lectin 2)
- MECP2 (methyl-CpG binding protein 2)
- MMP9 (matrix metallopeptidase 9)
- MPZ (myelin protein zero)
- MVK (mevalonate kinase)
- NAMPT (nicotinamide phosphoribosyltransferase)
- NEFL (neurofilament light chain)
- NOS3 (nitric oxide synthase 3)
- PCSK9 (proprotein convertase subtilisin/kexin type 9)
- PHYH (phytanoyl-CoA 2-hydroxylase)
- PRRT2 (proline rich transmembrane protein 2)
- PTEN (phosphatase and tensin homolog)
- PTPN22 (protein tyrosine phosphatase non-receptor type 22)
- S100B (S100 calcium binding protein B)
- SACS (sacsin molecular chaperone)
- SCN1A (sodium voltage-gated channel alpha subunit 1)
- SLC6A19 (solute carrier family 6 member 19)
- TACR1 (tachykinin receptor 1)
- TNF (tumor necrosis factor)
- TNFRSF11B (TNF receptor superfamily member 11b)
- TSC1 (TSC complex subunit 1)
- TSC2 (TSC complex subunit 2)
- TWNK (twinkle mtDNA helicase)

Gene list: neurologic
